neutrophil activation
Homo sapiens, Harmonizome dataset GO Biological Process Annotations

The change in morphology and behavior of a neutrophil resulting from exposure to a cytokine, chemokine, cellular ligand, or soluble factor. (Gene Ontology, GO_0042119)

Link: http://amigo.geneontology.org/amigo/term/GO:0042119
Set type: biological process
Association: gene-biological process associations from curated gene annotations
Measurement: association by literature curation

Genes (21):
ACKR2, ANXA3, CCL5, CXCL8, CXCR2, CXCR4, F2RL1, FCER1G, KMT2E, MYO1F, PREX1, PRG3, PRKCD, STX11, STXBP2, STXBP3, SYK, TYROBP, VAMP2, VAMP7, VAMP8
